# A431 Secretory S2 30609389

Organism: Homo sapiens
Source: Enrichr library SubCell BarCode
Set type: proteins located in a subcellular compartment
Resource: http://www.subcellbarcode.org/

Genes (332):
SLC22A5, TLR2, SEC11C, CDK5RAP3, MBOAT2, DNAJC25, CEBPA, GRAMD2A, SOAT1, SMIM14, SEC62, SLC37A4, CD74, HACD3, RNF223, OSMR, GPAT3, STT3B, PHTF2, MIA3, GNPAT, CD81, ERLEC1, WNT7B, ACSL3,
PEX14, TBL2, SLC39A7, RALB, SSR4, PGAP3, GRAMD2B, NSDHL, CCDC47, C1QB, PIGK, CAMLG, MBOAT7, TMPRSS4, MOSPD2, RTN4RL2, HLA-C, ERLIN2, ATF6, GPAT4, ASPH, GHDC, SREBF1, LRRC59, PTCH1,
ENTPD2, SCD5, RAB5IF, SLC35F3, ERMP1, PEX3, ADAM9, PEX1, TMX1, DNAJC16, DDRGK1, LPCAT2, MRPL41, GDF15, TMX2, STT3A, EIF2AK3, TMEM131, SRPRA, RAB29, TAP2, TTC17, ANO6, HSD17B12, MPZL3,
IKBIP, GRAMD4, ULBP3, VAPB, CNEP1R1, MMGT1, ZMPSTE24, DNAJB12, DHRSX, CYB5R3, PTPN1, TAP1, TYRO3, EMC1, ALG5, CIB1, DPY19L1, GRAMD1A, SIRPA, BCAP31, CKAP4, INSIG2, UBE2J2, SEC11A, EMC8,
F3, NT5E, UBE2J1, ADGRF4, IFNAR1, TRAM1, SLC35E3, NFXL1, RHBDD1, HM13, DMKN, JAGN1, BTN3A2, TMUB2, ZDHHC20, ELOVL7, CNST, TMEM245, RAB35, FAM241A, CAPN5, POMK, GLIPR2, SLC27A3, FNDC3A,
UBE2G2, HERPUD1, FAF2, EMC2, NCSTN, ABCD3, TMEM222, BRI3BP, UBXN4, ERLIN1, HLA-F, RPN1, SERP1, MRPL28, PGAP1, PIGU, PROM2, SLC44A3, BMPR1A, ATP13A1, ADAM19, SLC2A1, DNAJB14, CCPG1, ALDH3A2,
DNASE1L1, SLC35G2, TTC13, LSS, PTDSS1, MFSD2A, TAPBPL, RFT1, ODR4, TMEM259, SCD, ICAM1, DHRS1, PEX11B, ANO8, VAPA, SECTM1, SEL1L, MANBAL, HMOX2, STIM1, ERG28, FLOT1, LPCAT4, NCEH1,
SGPL1, RAB10, PKD2, ABHD12, RGS19, PTDSS2, VKORC1L1, SQLE, MGRN1, EPHX1, C18orf32, BTN3A3, PTPRH, ATP13A3, VEZT, TMEM161B, RNF19A, TMCC3, PIGP, LMBR1, SLC67A2, TAPT1, MTDH, AREL1, ACBD4,
TMEM120B, TMEM40, SSR1, ATP6AP2, SPCS1, NOMO1, SLC33A1, EMC3, CANX, KDSR, CLPTM1, SELENOI, MXRA7, PIGN, MRPS30, ALG6, BSCL2, SSR3, IL1RAP, LRIG2, BNIP1, CNTNAP1, TMEM164, TMX3, TMEM39B,
HRH1, STIM2, AMIGO2, ALG11, THEM6, SLMAP, C2CD2, TOR1AIP2, CLPTM1L, SCNN1A, SUCO, RHOQ, SMIM19, UNC93B1, RAP2B, GDPD3, PRAF2, ABHD17C, TMEM43, PBXIP1, DHRS3, SRPRB, KTN1, TMEM161A, RNF5,
ELOVL1, TNFRSF10A, TMEM62, SLC27A1, ACSL5, LRFN3, ARLN, TMEM38B, CGRRF1, ARL13B, DNAJC1, TRAM2, CLCC1, PGRMC2, RAB7A, ACBD5, PEMT, RAB20, CERK, TMT1A, NIPAL2, IFNGR1, RAB8B, DPY19L4, IL6ST,
STEAP3, ALG1, PARP16, DHRS7, ANO10, STX18, CYP20A1, TYW1, SDR16C5, MLEC, ITPR3, EMC4, MRPL16, PCYOX1, UBAC2, MRPL34, APOL6, SPCS2, GGCX, OSBPL8, LPCAT1, PRXL2A, UFL1, TMEM54, SPPL2A,
DDOST, ATP11A, SLC27A4, PTRH2, TECR, CYP7B1, SGPP1, SPTLC2, CYP51A1, SAYSD1, DERL2, TMEM17, TMEM156, NAT14, TEX264, ZDHHC6, MBOAT1, DHCR7, FYN, FADS1, TMEM120A, AXL, RPN2, USP33, KCNN4,
MFGE8, TSPAN4, MACO1, ITPR2, PAQR8, OS9, SEC63
